PD118985
Homo sapiens, Probes & Drugs

Targets (5):
- MAOA (monoamine oxidase A): biochemical pActivity 5.42
- PPO1: biochemical pActivity 5.25
- PPO2: biochemical pActivity 5.25
- PPO3: biochemical pActivity 5.25
- PPO4: biochemical pActivity 5.25
